aspartate metabolic process
Canis lupus familiaris, Gene Ontology annotations

The chemical reactions and pathways involving aspartate, the anion derived from aspartic acid, 2-aminobutanedioic acid.

Identifier: GO:0006531
Synonyms: aspartate metabolism
Parent terms: is a amino acid metabolic process; is a dicarboxylic acid metabolic process
Child terms with annotated genes: L-aspartate biosynthetic process (2); L-aspartate catabolic process (4)
Aspect: biological process
Evidence codes: IBA biological aspect of ancestor; IEA electronic annotation

Genes annotated directly (3):
- GOT1 (glutamic-oxaloacetic transaminase 1): involved in, IEA
- DDO (D-aspartate oxidase): involved in, IBA
- ASPA (aspartoacylase): involved in, IEA

Further genes annotated to more specific terms (2):
ASS1, GOT2
